Organism: Schizosaccharomyces pombe
Source: Gene Ontology annotations
Aspect: cellular component
Evidence codes: IBA biological aspect of ancestor; ISS sequence or structural similarity

Genes annotated directly (4):
- sdh1: part of, IBA
- sdh2: part of, ISS
- sdh3: part of, IBA
- tim18: part of, ISS; IBA

GO term: respiratory chain complex II (succinate dehydrogenase)
A part of the respiratory chain, containing the four polypeptide subunits of succinate dehydrogenase, flavin-adenine dinucleotide and iron-sulfur. Catalyzes the oxidation of succinate by ubiquinone. Connects the TCA cycle with the respiratory chain.
Identifier: GO:0045273
Parent terms: is a membrane protein complex; is a respiratory chain complex; is a oxidoreductase complex
